GOBP_REGULATION_OF_FATTY_ACID_METABOLIC_PROCESS
Homo sapiens, MSigDB 2026.2.Hs, GO biological process

regulation of fatty acid metabolic process

Exact source: GO:0019217

Members (107):
TYSND1 NME1 PPARD MTLN TWIST1 APPL2 LONP2 PDPR EDN2 APOA5 IRS1 SOX9 APOC2 PPARGC1A PRKAG2 CEACAM1 GPIHBP1 ERLIN1 SIRT4 MLXIPL MIR342 PDK1 FABP3 UGT1A8 INS
MID1IP1 ETFBKMT AVP PPARG UGT1A1 SLC45A3 PGK1 PLIN5 EDN1 UBR4 MIR766 ABCD2 PDK4 UGT1A10 ANGPTL4 CPT1A NCOR1 AKT1 KIF12 KAT2B AVPR1A PDK3 DCAF5 ABCB11 IL1B
TRIB3 PLAA BCKDK PTGS2 MIR182 MIR96 DGAT2 UGT1A3 TPK1 CYP7A1 WDTC1 MLYCD UGT1A9 ERLIN2 COP1 PLA2G3 SLC22A13 APOC3 IRS2 AKT2 MIR33A GIP UGT1A4 MIR548P SIRT2
PDP1 SIRT1 ACADVL PDK2 PANK2 ACACB ADIPOQ FABP5 BRCA1 MIR30C1 UGT1A6 APOC1 PIBF1 UGT1A7 NR1H3 EIF6 ACADL APOA4 MIR132 NR1H2 CD74 KLHL25 ELOVL5 MIR204 PPARA
GHSR LPGAT1 MIR185 ABCD1 GDF15 MFSD2A CAV1
